Disease: Microphthalmia/Coloboma 9
Species: Homo sapiens
Database: Rat Genome Database disease ontology annotations
Identifier: DOID:9001920
Synonyms: isolated microphthalmia with coloboma 9; MCOPC9; MCOPCB9
Parent terms: is a Isolated Microphthalmia with Coloboma
Evidence codes: IAGP association of genotype and phenotype

Genes annotated directly (1):
- TENM3 (teneurin transmembrane protein 3): IAGP from ClinVar; IAGP from OMIM; IAGP from ClinVar PMID:22766609; 2 more
